GO term: microvillus organization
Species: Rattus norvegicus
Database: Gene Ontology annotations
Description: A process that is carried out at the cellular level which results in the assembly, arrangement of constituent parts, or disassembly of a microvillus, a thin cylindrical membrane-covered projection on the surface of a cell.
Identifier: GO:0032528
Synonyms: microvillus organisation
Parent terms: is a plasma membrane bounded cell projection organization
Child terms with annotated genes: microvillus assembly (6)
Aspect: biological process
Evidence codes: IBA biological aspect of ancestor; ISO sequence orthology

Genes annotated directly (5):
- Ehbp1l1 (EH domain binding protein 1-like 1): acts upstream of or within, ISO
- Gldn (gliomedin): acts upstream of or within, ISO
- Prom1 (prominin 1): involved in, IBA
- Prom2 (prominin 2): involved in, IBA
- Ptpn11 (protein tyrosine phosphatase, non-receptor type 11): acts upstream of or within, ISO

Further genes annotated to more specific terms (6):
- Espn (espin)
- Ezr (ezrin)
- Myo1a (myosin IA)
- Nherf1 (NHERF family PDZ scaffold protein 1)
- Rdx (radixin)
- Stx2 (syntaxin 2)
